Organism: Homo sapiens
Source: ChEA3 tissue library, skin
Content: genes co-expressed with the factor in samples of this tissue

Co-expressed genes (300):
HDGF, SSRP1, HNRNPAB, PTBP1, PPM1G, KHSRP, U2AF2, CBX1, SMARCD1, PES1, PSMD3, PRPF19, MTA2, PRRC2A, SMARCB1, TRIM28, NUCLEOLIN, HNRNPUL1, LMNB2, VARS1, ANP32A, SF3B2, HNRNPL, EIF5A, DDX54,
STIP1, SF3A1, TAF15, SAFB, DAZAP1, NACC1, NUP188, LMNB1, SENP3, EIF4H, BAG6, CALM3, SMARCA4, USP5, WDR5, ARF3, ILF3, HNRNPM, CARM1, GANAB, SART1, HIRA, MTA1, MFN2, GLYR1,
TCF3, EIF4G1, PBX2, LLGL1, LSM14B, POLD1, VCP, TOMM40, MCM2, SNRPA, PRMT1, CHTF8, EIF3C, CDK16, CCAR2, ATXN2L, PKM, EWSR1, UBA1, UBTF, DDX23, DCAF15, CAPRIN1, WDR82, RCC1,
PPP5C, C1QBP, CNOT3, RPL6, PDAP1, STRN4, NELFB, SF3A2, RCC2, KIFC1, SRRT, FBXL19, KDM1A, ZBTB12, SZRD1, SPINDOC, EIF3B, SMARCC1, FKBP4, RALY, CHERP, CLPTM1L, BAHD1, TRAP1, PRKCSH,
GNB1, JPT2, ALYREF, EEF2, MAZ, LRRC59, WBP11, PFN1, YKT6, HNRNPUL2-BSCL2, PRPF8, TTLL12, CDC37, LONP1, RBM38, INCENP, CPSF7, DNAJC11, HNRNPUL2, MAPKAP1, SF1, NMT1, ATXN7L3, DHX9, KLC2,
UBE2M, PPP6R1, ZNF653, MAP2K1, FLII, PSME3, FAM168B, RAVER1, TCOF1, GSK3A, UBE2S, HCFC1, ERF, NOC2L, ATAD3A, XPO5, PABPC1, GNAS, SRSF9, TACC3, MCM5, THOP1, CAD, GTF2H4, NRGN,
CTC-281F24.5, UPF1, PDIA3, DHX38, LIG1, PABPC4, SCAF1, HYOU1, RAB35, PIP5K1A, TSSK5P, TRAF7, BSG, PGAM1, ZC3H18, NEURL4, SGTA, RPA1, NOMO1, UBE2I, QSOX2, NUDC, ELAC2, SNRNP200, CFL1,
UBQLN1, RBM10, XPO7, KPNB1, RPL11, AP2B1, SERBP1, IRAK1, ZNF787, NCAPD2, CDCA5, PARD6A, DAG1, TUFM, NONO, DDB1, DHX37, RP11-80H5.5, PA2G4, PAQR4, DLST, AATF, PPP3R1, PELP1, RNF40,
ACIN1, RPN1, MCM4, RANGAP1, HSPD1, CEP131, ANP32B, RAB5C, BLTP2, RABL6, ZNF664, RAD23A, PFDN6, APH1A, HSPA9, CDH24, CKAP5, POLDIP2, MCM7, HMGA1, CCT7, ZNF777, PTMS, CIZ1, FBL,
SREBF2, UBN1, MED24, GIT1, SAMD1, AP1B1, SND1, BOP1, YWHAQ, LSM12P1, SCRIB, NDOR1, DPP3, USP10, CLSTN1, PTPA, ISY1-RAB43, GOLM1, NUP205, FEN1, ICMT, YWHAG, SNRPB, PDIA4, ACTN4,
ZMYND19, RP11-343C2.11, PLCB3, PFKP, TAF6L, CALR, SUPT16H, MEX3A, KHDRBS1, UBA2, B4GALT5, SF3B4, WDR45B, MARS1, MDC1, SLC45A3, CLUH, FLNA, SYMPK, XPO6, APP, TIMELESS, VAV2, CCHCR1, PYGO2,
TUBB, HK1, PAICS, LSM4, ARHGDIA, GDI1, NSUN2, NOLC1, SNRNP70, MAF1, KLHDC3, RECQL4, HSPA4, ETV4, DHRS13, CTB-50L17.10, HDAC1, RFWD3, LL0XNC01-240C2.1, ANKRD13B, GPS1, HSP90AB1, UNC119B, HNRNPF, WDR18

Transcription factor: YBX1 (Y-box binding protein 1)
